Phenotype: Paradoxical respiration
Species: Homo sapiens
Database: Human Phenotype Ontology gene annotations
Description: Breathing movements in which the chest wall moves in on inspiration and out on expiration, in reverse of the normal movements. It may be seen in children with respiratory distress of any cause, which leads to indrawing of the intercostal spaces during inspiration. Patients with chronic airways obstruction also show indrawing of the lower ribs during inspiration, due to the distorted action of a depressed and flattened diaphragm. Crush injuries of the chest, with fractured ribs and sternum, can lead to a severe degree of paradoxical breathing.
Identifier: HP:0030207
Synonyms: Paradoxical breathing
Parent terms: is a Abnormal pattern of respiration

Genes with this phenotype in their diseases (1):
- REEP1 (receptor accessory protein 1): spinal muscular atrophy, distal, autosomal recessive, 6 (OMIM:620011, 1/1)
